# Chromatoid Body (GO:0033391)

Organism: Homo sapiens
Source: Enrichr library GO Cellular Component 2026
Set type: genes annotated to a Gene Ontology cellular component
Resource: http://www.geneontology.org/

Genes (9):
- PIWIL2 (piwi like RNA-mediated gene silencing 2)
- TDRD5 (tudor domain containing 5)
- PIWIL1 (piwi like RNA-mediated gene silencing 1)
- DDX25 (DEAD-box helicase 25)
- TDRD6 (tudor domain containing 6)
- CLOCK (clock circadian regulator)
- TDRD7 (tudor domain containing 7)
- SMG1 (SMG1 nonsense mediated mRNA decay associated PI3K related kinase)
- BMAL1 (basic helix-loop-helix ARNT like 1)
